microRNA set: NONHSAG048942
Species: Homo sapiens
Database: miEAA, NPInter precursor

microRNAs (5):
hsa-mir-181d, hsa-mir-6838, hsa-mir-421, hsa-mir-181c, hsa-mir-411
